Organism: Mus musculus
Source: Gene Ontology annotations
Aspect: cellular component
Further genes annotated only to more specific terms: 1102
Evidence codes: IDA direct assay; IEA electronic annotation; ISO sequence orthology; ISS sequence or structural similarity; TAS traceable author statement

Genes annotated directly (7):
- Arfgef1 (ARF guanine nucleotide exchange factor 1): part of, ISS; IEA; ISO
- Nolc1 (nucleolar and coiled-body phosphoprotein 1): part of, TAS PMID:11470819
- Prpf8 (pre-mRNA processing factor 8): part of, ISO; IEA
- Sf3b1 (splicing factor 3b, subunit 1): part of, IDA PMID:20153721
- Slu7 (SLU7 splicing factor homolog (S. cerevisiae)): part of, ISS; IEA; ISO
- Snrpb2: part of, ISO
- Snrpf: part of, ISO

Genes annotated directly: part of, IEA (4):
- Snrnp200
- Snrpd2
- Snrpg
- Snrpa1

GO term: small nuclear ribonucleoprotein complex
A ribonucleoprotein complex that contains at least one RNA of the small nuclear RNA (snRNA) class and as well as its associated proteins. These are typically named after the snRNA(s) they contain, e.g. U1 snRNP, U4/U6 snRNP, or 7SK snRNP. Many, of these complexes become part of the spliceosome involved in splicing of nuclear mRNAs. Others are involved in regulation of transcription elongation or 3'-end processing of replication-dependent histone pre-mRNAs.
Identifier: GO:0030532
Synonyms: small nuclear ribonucleoprotein; snRNP
Parent terms: is a Sm-like protein family complex; is a nuclear protein-containing complex; is a ribonucleoprotein complex
Child terms with annotated genes: U7 snRNP (7); spliceosomal snRNP complex (1105); 7SK snRNP (3)
